Organism: Rattus norvegicus
Source: Gene Ontology annotations
Aspect: cellular component
Evidence codes: IDA direct assay

Genes annotated directly (4):
- Akr1b1 (aldo-keto reductase family 1 member B1): located in, IDA PMID:8150024
- Ranbp1 (RAN binding protein 1): located in, IDA PMID:18667152
- Cntf (ciliary neurotrophic factor): located in, IDA PMID:12849744
- Ranbp1l1 (RAN binding protein 1 like 1): located in, IDA PMID:18667152

GO term: plasma membrane bounded cell projection cytoplasm
All of the contents of a plasma membrane bounded cell projection, excluding the plasma membrane surrounding the projection.
Identifier: GO:0032838
Parent terms: is a cytoplasmic region; part of plasma membrane bounded cell projection
